# regulation of protein metabolic process

Organism: Dictyostelium discoideum
Source: Gene Ontology annotations
Aspect: biological process
Evidence codes: IEA electronic annotation; ISS sequence or structural similarity

Any process that modulates the frequency, rate or extent of the chemical reactions and pathways involving a protein.

Genes annotated directly (4):
- ifkC (GCN2 subfamily protein kinase): involved in, IEA
- DDB_G0287079 (hypothetical protein): involved in, IEA
- ifkA (GCN2 subfamily protein kinase): involved in, IEA
- cpiC (cystatin A3): involved in, ISS PMID:15255188

Further genes annotated to more specific terms (76):
abcF1, abcF3, abcF4, calA, cdc20, cdh1, cf50-1, cf50-2, commd1, cpiA, cpiB, DDB_G0267718, DDB_G0268244, DDB_G0268642, DDB_G0269608, DDB_G0269628, DDB_G0270386, DDB_G0270580, DDB_G0272016, DDB_G0272214, DDB_G0272975, DDB_G0274959, DDB_G0277075, DDB_G0277761, DDB_G0279309,
DDB_G0279425, DDB_G0279487, DDB_G0281319, DDB_G0281363, DDB_G0283065, DDB_G0283275, DDB_G0283301, DDB_G0284369, DDB_G0284475, DDB_G0285529, DDB_G0285531, DDB_G0285677, DDB_G0285813, DDB_G0286565, DDB_G0287543, DDB_G0287757, DDB_G0288551, DDB_G0289333, DDB_G0290025, DDB_G0292240, DDB_G0292428, DDB_G0292886, DDB_G0292914, DDB_G0293328, DDB_G0293362,
DDB_G0293476, DDB_G0295843, ddx6, DG1040, eIF3s12, eIF3s9, eIF4g, eIF5b, febA, gpbB, guf1, ifkB, nedd8, pirA, psmD1, psmD2, psmD3, psmE3, psmF1, pufA, rasG, rpl13a, rpl5, sepsecs, srp9,
usp14

Identifier: GO:0051246
Synonyms: regulation of protein metabolism
Parent terms: is a regulation of macromolecule metabolic process; is a regulation of primary metabolic process
Regulates: regulates protein metabolic process
Child terms with annotated genes: regulation of translation (44); regulation of proteolysis (10); regulation of protein modification process (5); regulation of protein catabolic process (18); positive regulation of protein metabolic process (20); negative regulation of protein metabolic process (28); regulation of amyloid precursor protein catabolic process (1)
